Organism: Mus musculus
Source: Alliance of Genome Resources curated wild-type expression
Aspect: anatomical structure

Genes expressed here (23):
- Aard (alanine and arginine rich domain containing protein): (TS28, RNA in situ)
- Actc1 (actin, alpha, cardiac muscle 1): (TS28, RNA in situ)
- Aldh1l1 (aldehyde dehydrogenase 1 family, member L1): (TS28, RNA in situ)
- C1qbp (complement component 1, q subcomponent binding protein): (TS28, RNA in situ)
- Ccnd1 (cyclin D1): (TS28, RNA in situ)
- Clcnkb (chloride channel, voltage-sensitive Kb): (TS28, RNA in situ)
- Col18a1 (collagen, type XVIII, alpha 1): (TS28, RNA in situ)
- Ctnnb1 (catenin beta 1): (TS28, RNA in situ)
- Dlst (dihydrolipoamide S-succinyltransferase): (TS28, RNA in situ)
- Fxyd2 (FXYD domain-containing ion transport regulator 2): (TS28, RNA in situ)
- Hhex (hematopoietically expressed homeobox): (TS28, RNA in situ)
- Itga7 (integrin alpha 7): (TS28, RNA in situ)
- Lamb1 (laminin B1): (TS28, RNA in situ)
- Lig1 (ligase I, DNA, ATP-dependent): (TS28, RNA in situ)
- Me3 (malic enzyme 3, NADP(+)-dependent, mitochondrial): (TS28, RNA in situ)
- Mt1 (metallothionein 1): (TS28, RNA in situ)
- Pax8 (paired box 8): (TS28, RNA in situ)
- Scin (scinderin): (TS28, immunohistochemistry) PMID:9819354
- Slc12a1 (solute carrier family 12, member 1): (TS28, RNA in situ)
- Slc17a3 (solute carrier family 17 (sodium phosphate), member 3): (TS28, RNA in situ)
- Slc6a13 (solute carrier family 6 (neurotransmitter transporter, GABA), member 13): (TS28, RNA in situ)
- Spp1 (secreted phosphoprotein 1): (TS28, RNA in situ); (TS28, RNA in situ) PMID:18618131
- Umod (uromodulin): (TS28, RNA in situ); (TS28, RNA in situ) PMID:18618131; 2 more

Structure: premacula segment of distal straight tubule of inner stripe of inner medulla
Identifier: EMAPA:29683
Parent terms: part of loop of Henle of inner stripe of outer medulla
